Organism: Mus musculus
Source: Enrichr library Allen Brain Atlas
Set type: genes expressed above or below the brain average in a brain structure
Resource: http://www.brain-map.org/

Up-regulated or higher (301):
Gpr83, Gnb4, Slc2a13, Cdk19, Sun2, Gabra4, Kcna5, Dach1, Reln, Ca11, Ivns1abp, Serpina9, Ablim2, Kcnj2, Adcy5, Egr4, Robo2, Rgs7bp, E2f3, Sytl5, Dhx32, Strn, Gnb5, Pde8b, Slk,
Tsen34, Efhc2, Fam110b, Nanos1, Pou3f4, Sh3gl3, Srm, Sumo3, Sertad4, Gripap1, Tbc1d8, Unc79, OR11L1, Traip, Cyld, Rcn1, Usp28, Erlin1, Klhl2, Rasd2, Dock4, Aff3, Dock10, Tle4, Dgkh,
Plk2, Spats1, Cnr1, Pigw, Neto1, Ccng2, Itga5, Spata2l, Arf3, Plcb1, Usp3, Slc35d3, KIAA1211L, Lingo3, Pcdhga10, Gprin3, Kcnk2, Ric8b, Mn1, Hexb, Clip4, Arg2, Fam171a1, Kcna4, Gpr6,
Eml5, Actn1, Foxo1, Rbfox1, Thsd7a, Prkch, Ppp4r4, Lmo2, Pdp1, Bcr, Lhx6, Tnfrsf8, Pdpk1, Ppp1r16b, Kremen1, C2cd2l, Ppp1r7, Rasgrp2, ATP5J2-PTCD1, Gpr158, Pcp4, Nup93, Gad1, Ttyh1, Lmo7,
Tomm70a, Cdhr3, Acy1, Cacnb2, Tmod1, Serpine2, Gpr88, Arhgef9, P4ha1, Akap1, Stk26, Rgs4, Drd2, Tcp11x2, Ppp1r1b, Phyhip, Ppp3ca, Pde10a, Pik3c2b, Hpca, Cuzd1, Ap1s1, Ece1, Egr1, Acvrl1,
Sorbs1, Syt14, Speg, Fgf14, Cpne5, Tiam2, Chmp1b, Cnst, Pard3, Ppp1r9a, Ppp2r2a, Efs, Tmem88, Dgkb, Slc17a8, Kcnab1, KIAA1324, Slc25a27, Ca12, Gpr155, Sema5b, Smarcd3, Me2, Pmepa1, Zswim6,
Gucy1a1, Ngef, Otof, Necab2, Itgb1bp1, Asphd2, Coch, Mbnl2, Plekha5, Ccm2, Baiap2, Sox8, Cpsf3, Spry2, Flrt3, Pbx3, Cacna1h, Spred1, Zdhhc14, Ap1ar, Mme, Otulinl, Scube3, MGC50722, Tyro3,
Kdm3a, Tpst1, Arpp19, Klf9, Cbr3, Rgs20, Lpl, Slc4a4, Dlx6, Wfs1, Arpp21, Gnal, KIAA1462, Cap1, Chrm4, Egr3, Arl4d, Npas2, Galnt13, Cd4, Dlgap3, Ctnna1, Pde7b, Gsg1l, C3ORF70,
Nrg2, Rragd, Inf2, Gcnt2, Acvr1c, Prkcb, Grm3, Id4, Ypel2, Gpr146, Cacna2d3, Ryr1, Sipa1l1, Myo1b, Chst15, Or8i2, Itpr1, Gng7, Plcl2, Cacnb1, Sh2d5, Plxna2, Phactr1, Fbxl16, Meis2,
Tacr1, Tlnrd1, Chst11, Kcnq5, Bcl11b, Rem2, Vrk1, S100pbp, Elmod1, Wdr17, Rps6ka5, Penk, Ppp2r5d, Cacng4, Pttg1ip, Shb, Tesc, Osbpl8, Lrrtm3, Spock3, Pdyn, Gabrd, Doc2b, Dgki, Dolpp1,
Htr1b, Ippk, Crybg3, Slc41a1, Scn4b, Kcnj4, Zfyve28, Prkar2b, Adora2a, Kazn, Cebpd, Rasgef1b, Slc6a6, Ppp1r2, Dgat2, Itga9, Smad4, Lrrk2, D5Ertd579e, Dpy19l3, Smg5, Ntrk1, Ppp1ca, Tac1, B3gnt2,
Sowaha, Ccnd2, Mchr1, Rgs2, Rgs9, Ptpn5, Drd1, Smpd3, Frmd8, Rps6ka4, Tet1, Rasgef1a, Tle1, Cdc42ep3, Rarb, Rgs8, Wnt2, Zfp385b, Sesn3, Filip1, Man1a, Kcnip2, Rps6ka3, Sh3rf2, Atp2b1,
St8sia3

Down-regulated or lower (300):
Cdkn1a, Trmu, Pals1, Fgf23, Prmt7, Gpr137, Ypel4, Utp3, Cep120, Slc38a4, Hdhd2, Sprr1a, Tshz2, Nrn1, Myb, Tonsl, Stat3, Aqp9, Disp2, Slc35b2, Ndufb4, Pip5kl1, Coq7, Bmp10, Apc2,
Kat5, Hexim2, Slc27a4, Pilra, TAZ, Susd4, Mfsd12, Bend6, Pam16, Tie1, C16ORF13, Ret, Rhbdf1, Pcbp4, Stmn2, Cdr2l, Zbtb40, Slc39a9, Flnb, Oprl1, Kat8, Arhgap12, Sncg, Mmaa, Dvl3,
Mafk, Cspp1, Clasp1, Cog5, Ddx55, E4f1, Fkbp4, Letmd1, C15ORF27, Ywhaq, NAT6, Zfp24, Rwdd2a, Whamm, Srprb, C2ORF42, Snrnp35, Tspan17, Gmps, Eif3k, Pgap4, Pak1, Edem1, G6pc3, Syt13,
Ttll5, Nap1l3, Hjurp, Cmtm4, Ift81, Auh, Ssbp1, Csdc2, Camk2d, Laptm4a, Tmed4, Rxylt1, Ntf5, Clybl, Hcrtr1, Slc20a1, Klhl34, Slc36a4, Slc61a1, Iqsec1, Casp9, Slbp, Ccl17, Traf7, Slc7a5,
Minar1, Rere, Acad9, Tspan6, Pdk3, Crat, Cebpg, Hectd2, Scnn1g, Entr1, Ets1, Yars2, Aldob, Stxbp1, Slit2, Nrbp1, Lztfl1, Sptlc2, Snx32, B4galt5, Slc38a2, Phlpp2, Col15a1, Relb, Upf2,
Adcy8, Aifm3, Cd83, Zbtb24, Dnajc6, C2ORF72, Mastl, Aard, Ghr, Ankrd13d, Arid5b, Lsamp, Pstk, Adam30, Olfm1, Tcea2, Myc, Szt2, Kndc1, Tulp4, Ephb3, Tcea3, Jag2, Mthfsd, Calb2,
Hdac7, Hdac6, Sfn, Tnrc6a, Morf4l1, Ntng1, Slc17a6, Scand1, Tle6, Tspan4, Dand5, Cept1, Mc3r, Cttn, Oat, Ctif, C17ORF53, Faim2, Plcxd2, Akap8, Glrx, Zbtb7b, Atp13a2, Bcl7b, Ccdc136,
Traf5, Rps10, Pkd2l1, Tpcn2, Arhgdig, Ociad1, Kifc3, Ppm1a, Smyd2, Nectin1, C17ORF80, Exog, Cars1, Prkn, Adrm1, Rbm38, Emb, Trim66, Map2k3, Tmem145, C14ORF166, Suox, Dennd4b, Agrn, Npdc1,
Sema4g, Gjb6, Gnas, Lig3, Tbkbp1, Carmil3, Me1, Fzd8, Pla2g7, Cdc7, Ppm1g, Wdr77, Chst8, Lhx5, Tars1, Gtf3c2, Scarb1, B3gat3, Podxl2, Ankrd9, Sgo2a, Arpc2, Mtss1, Dmxl1, Ncor2,
Pank4, Bex3, Klhdc10, Slc38a12, Grik1, Pou2af3, Plg, Kpna4, Sec24b, Prune2, Slc4a8, Snap91, Akr7a5, Psme3, Slc6a9, ZNF790, Slc1a6, Idua, Btbd3, Hax1, Igf1, Syt4, Cbln2, Grip2, Pparg,
Eif3f, Prkar2a, Optn, Grm2, Usp8, Crlf2, Tymp, Vwa5b2, Spata7, Prkra, Dtx1, Barx2, Veph1, Elovl6, Zcchc2, Nr2e3, Eif1b, Ttc4, Galnt1, Tubd1, Cds2, Abhd8, Cdk2ap1, Adamts2, Tmem150c,
Tead1, Slc2a4, Suds3, Cdan1, Agap3, Vegfb, Galns, Pak1ip1, Ints8, Mfsd6, Mast1, Vamp1, Acss2, Elp3, Cstb, Pak4, Adcyap1, Sec24a, Ghsr, Vps18, Spef1, Btd, Siglece, Zbtb4, Grp

Gene list: central subpallium (classic basal ganglia)
